# breast angiosarcoma

Organism: Rattus norvegicus
Source: Rat Genome Database disease ontology annotations
Evidence codes: ISO sequence orthology

An angiosarcoma and sarcoma of breast and vascular neoplasm of breast that is located in the cells that line the blood vessels within the breast or underarm area.

Genes annotated directly (3):
- Kdr (kinase insert domain receptor): ISO PMID:32123305
- Pik3ca (phosphatidylinositol-4,5-bisphosphate 3-kinase, catalytic subunit alpha): ISO PMID:32123305
- Ptprb (protein tyrosine phosphatase, receptor type, B): ISO PMID:32123305

Identifier: DOID:4511
Synonyms: angiosarcoma of the breast; hemangiosarcoma of the breast
Parent terms: is a angiosarcoma; is a breast sarcoma
